Organism: Homo sapiens
Source: GenCC gene-disease validity submissions

Genes (1):
- DPYS (dihydropyrimidinase): strong (autosomal recessive, Labcorp Genetics (formerly Invitae)) PMID:20362666 PMID:27604308; supportive (autosomal recessive, Orphanet) PMID:9718352 PMID:20362666; strong (autosomal recessive, PanelApp Australia) PMID:9718352 PMID:38199782

Disease: dihydropyrimidinuria
Identifier: MONDO:0009111
